Relations of Homo sapiens OTOP3 in MSigDB transcription factor motif sets, through Pathway Commons

OTOP3 has its expression controlled by CEBPB; CRX; FOXD1; PITX2; VSX1; ZEB1.